# Niacinamide

Organism: Homo sapiens
Source: Harmonizome dataset CTD Gene-Chemical Interactions
Set type: chemical
Association: gene-chemical associations by manual literature curation
Measurement: association by literature curation

Genes (70):
SHC1, MAFA, GLO1, CDKN1A, HBA1, SIRT1, PDK4, DICER1, PMP22, SOX9, AGO2, BMI1, INS, PPARG, CASP3, TNF, DNMT1, PYGL, HMGCR, OGDH, PTGS2, FOXO1, G6PD, FOS, EIF4EBP1,
MMP9, CCL2, MTOR, KEAP1, RUNX2, HDAC1, F3, CDKN2A, CD38, PDP1, MAPK8, BAX, BCL2, NFE2L2, LCAT, APAF1, ACACA, GYS2, PRKAA1, SREBF1, NOS2, PRKAA2, CAT, FOXO3, PPARGC1A,
IL6, IL1B, CHUK, SQSTM1, LPL, MYC, NDUFA13, GCLC, PARP1, MSRA, RELA, HMOX1, RPS6, ADIPOQ, SIRT2, TP53, JUN, CASP9, NCOR1, GSR

Link: http://ctdbase.org/detail.go?type=chem&acc=D009536
